Curated gene-disease associations, DisGeNET
Organism: Homo sapiens
Each line gives the genes, then the name.

CANT1, XYLT1 -> Desbuquois syndrome
APC -> Desmoid Tumor Caused By Somatic Mutation
APC -> Desmoid disease, hereditary
WT1, EWSR1 -> Desmoplastic Small Round Cell Tumor
DHCR24 -> Desmosterolosis
APOA1, BCHE -> Determination of Death
OPN1MW -> Deuteranomaly
KCNJ11, ABCC8 -> Developmental Delay, Epilepsy, and Neonatal Diabetes
COL4A1, COL4A2 -> Developmental Porencephaly
MSX1, LTBP3, IRX5 -> Developmental absence of tooth
SOX5 -> Developmental and speech delay due to SOX5 deficiency
DNAAF4, CEP63 -> Developmental reading disorder
ZIC3 -> Dextrocardia
PAX6, APPL1, EIF2S3 -> Diabetes
AVP, POMC -> Diabetes Insipidus
INSR -> Diabetes Mellitus, Insulin-Resistant, with Acanthosis Nigricans
GLIS3 -> Diabetes Mellitus, Neonatal, with Congenital Hypothyroidism
GCK -> Diabetes mellitus autosomal dominant type II (disorder)
TRNL1, TRNE, TRNK -> Diabetes-deafness syndrome maternally transmitted (disorder)
INS -> Diabetic Ketoacidosis
RPS19, EPO, ADA2 -> Diamond-Blackfan Anemia 1
RPS26 -> Diamond-Blackfan Anemia 10
RPS17 -> Diamond-Blackfan Anemia 4
RPL35A -> Diamond-Blackfan Anemia 5
RPL11 -> Diamond-Blackfan Anemia 7
RPS7 -> Diamond-Blackfan Anemia 8
RPS10 -> Diamond-Blackfan Anemia 9
BMPER -> Diaphanospondylodysostosis
ZFPM2 -> Diaphragmatic Hernia 3
MTAP -> Diaphyseal medullary stenosis with bone malignancy
MTAP -> Diaphyseal medullary stenosis with malignant fibrous histiocytoma
NEUROG3 -> Diarrhea 4, Malabsorptive, Congenital
SLC26A2 -> Diastrophic Dysplasia, Broad Bone-Platyspondylic Variant
SLC26A2 -> Diastrophic dysplasia
SLC1A1 -> Dicarboxylicaminoaciduria
POLG -> Diffuse Cerebral Sclerosis of Schilder
LAMB2 -> Diffuse mesangial sclerosis (disorder)
DSG1 -> Diffuse palmoplantar keratoderma with painful fissures
AQP5 -> Diffuse palmoplantar keratoderma, Bothnian type
MUCL3, MUC5B -> Diffuse panbronchiolitis
